Compound: luvixasertib
Species: Homo sapiens
Database: Probes & Drugs

Targets (4):
- CYP3A4 (cytochrome P450 family 3 subfamily A member 4): biochemical pActivity 5.57
- CYP2C19 (cytochrome P450 family 2 subfamily C member 19): biochemical pActivity 5.1
- CYP2C9 (cytochrome P450 family 2 subfamily C member 9): biochemical pActivity 4.89
- TTK (TTK protein kinase): inhibitor; biochemical pActivity 8.77; cellular pActivity 6.94
